gga-miR-6687-3p
Gallus gallus, miRDB v6.0

Method: targets predicted by MirTarget, scored from 50 to 100; a score above 80 is most likely real

Predicted targets, score 80 to 90 (3):
FAM133B, LOC124416954, RLN3

Transcript models since retired from RefSeq, score 80 or more (5):
XM_015287275, XM_015287276, XM_015287278, XM_015287280, XM_015287281
